Disease: Raynaud disease
Species: Drosophila melanogaster
Database: Alliance of Genome Resources disease annotations
Description: A peripheral vascular disease that is characterized by bilateral Raynaud phenomenon, the abrupt onset of digital paleness or cyanosis in response to cold exposure or stress.
Identifier: DOID:10300
Synonyms: hereditary cold fingers; Raynaud's disease; Raynaud's syndrome; Raynaud phenomenon; Raynauds disease
Parent terms: is a peripheral vascular disease
Evidence codes: IEA electronic annotation

Associated genes (5):
- Cat (Catalase): marker via orthology, IEA based on CAT (Hsa)
- CatB (Catalase B): marker via orthology, IEA based on CAT (Hsa)
- CtsL2 (Cathepsin L2): marker via orthology, IEA based on CTSS (Hsa)
- CtsL3 (Cathepsin L3): marker via orthology, IEA based on CTSS (Hsa)
- HnRNP-K (Heterogeneous nuclear ribonucleoprotein K): implicated via orthology, IEA based on HNRNPK (Hsa)
